Curated Gene Ontology annotations of one organism
Evidence codes: ISS sequence or structural similarity

cytochrome-c oxidase activity (molecular function, GO:0004129)
- MT-CO2 (Cytochrome c oxidase subunit 2): enables, ISS; contributes to, ISS

mitochondrial inner membrane (cellular component, GO:0005743)
- MT-CO2: located in, ISS

respiratory chain complex IV (cellular component, GO:0045277)
- MT-CO2: part of, ISS

Organism: Leopoldamys sabanus
